Organism: Mus musculus
Source: miEAA, GO Annotations indirect mature

microRNAs (11):
- mmu-miR-669o-3p
- mmu-miR-669a-3p
- mmu-miR-344e-3p
- mmu-miR-17-5p
- mmu-miR-210-3p
- mmu-miR-1912-3p
- mmu-miR-425-5p
- mmu-miR-344d-3p
- mmu-miR-126a-5p
- mmu-miR-669a-3-3p
- mmu-miR-410-3p

microRNA set: fungiform papilla development (GO:0061196)
